Organism: Bos taurus
Source: Gene Ontology annotations
Aspect: molecular function
Evidence codes: IEA electronic annotation

Genes annotated directly (2):
- NADK2: enables, IEA
- NADK: enables, IEA

GO term: NAD+ kinase activity
Catalysis of the reaction: ATP + NAD+ = ADP + H+ + NADP+.
Identifier: GO:0003951
Synonyms: NAD kinase activity
Parent terms: is a kinase activity; is a phosphotransferase activity, alcohol group as acceptor
